# procollagen-proline dioxygenase activity (GO:0019798)

Organism: Caenorhabditis elegans
Source: WormEnrichr library GO Molecular Function AutoRIF
Set type: genes linked to the term through PubMed papers that mention both

Genes (11):
C14E2.4, dpy-18, egl-9, gskl-2, hlh-8, pdi-2, pdi-3, phy-2, phy-3, phy-4, spe-8
